Gene list: GOCC_LIPID_DROPLET
Species: Mus musculus
Database: MSigDB 2026.2.Mm, GO cellular component
Description: lipid droplet
Exact source: GO:0005811

Members (121):
Atg2a, Ckap4, Sccpdh, Ces1g, Pnpla2, Aqp7, Ces1f, Lmln, Adig, Gapdhrt2, Fabp4, Prpf19, Gimap7, Katna1, Tmt1b, Prkaca, Abhd4, Cideb, Clstn3, Lpcat2, Faf2, Ctdnep1, Plin2, Osbpl2, Zfyve1,
Cav2, Bscl2, Bcap31, Anxa2, Irgc, Rab18, Acsl4, Hsd17b13, Rbp1, Gapdhrt, Rdh10, Spast, Lss, Irak1, Gbf1, Plin4, BC031181, Stard13, Plin1, Rsad2, Igtp, Rab7, Hilpda, Spart, Traf6,
Akap1, Cidec, Lpcat1, Ppp1ca, Plin3, Taok3, Pitpnm1, Apob, Tmt1a3, Vps13c, Gapdh, Vps13a, Irgm1, Sigmar1, Ces1c, Ces1b, Rnf213, Smpd1, Tsc1, Pnpla5, Cyb5r3, Cav1, Sdr16c6, Sdr16c5, Hsd17b11,
Pisd, Hspa4, Cidea, Ube2g2, Eda, Dhrs3, Hsd3b7, Rap1b, Repin1, Pla2g4c, Nsdhl, Fig4, Aifm2, Cldn11, Apol6, Ehd1, Ces1h, Mgll, Dhrsx, Pnpla7, Zw10, 1600014C10Rik, Rab40b, Tmem135, Ldah,
Vcp, Lipe, Aup1, Rab40c, Ces1e, Acsl3, Alox15, Plin5, Rab5c, Atg2b, Abhd5, Dgat2, Tmt1a, Ces1d, Chka, Aldh3b2, Pnpla3, Set, Ces1a, Ldaf1, Pnpla1
